Organism: Homo sapiens
Source: Enrichr library Rummagene transcription factors
Set type: gene sets mined from supplementary tables of open-access papers
Resource: https://rummagene.com/

Genes (68):
ICAM1, FLRT3, HSD17B6, SGMS1, HHAT, MAPK14, SP140L, MTARC2, ACOT4, TARS3, TMEM170B, UBE2K, DOP1A, CPLANE1, ERCC6, PFN4, MITF, KLF7, SCRN3, ZKSCAN7, ANKRD23, METTL18, LYPD6B, ZNF852, ZBTB49,
HYCC1, PDIK1L, MEGF10, DYSF, OR2W3, GHR, LYST, ZDHHC11B, ZCWPW2, ZDHHC20, PTCHD4, MBTPS2, CPSF4L, TENT5C, KNCN, PFKFB2, SEL1L, SLC46A1, RALGPS2, ANKRD6, USP53, ZDHHC11, SHISAL1, SDC3, CPN2,
KIF16B, GIN1, ZNF276, CD14, NOXO1, HARBI1, CYSRT1, SRCAP, SP140, KLHL33, TNS2, FLVCR1, ALDH5A1, KAT7, PARS2, TRIM35, KLHDC10, ELMOD3

Gene set: PMC8481886-Table 1.xlsx-A subsets-iMSC UC MSC Bone Marrow MSC MSC
Study: PMC8481886
